Indistinct epithelial cell, Kidney, Recurrent renal cell carcinoma
Homo sapiens, CellMarker 2.0

Papers: Single-cell transcriptomics reveals a low CD27 T cell infiltrating state mediated by fibroblasts in recurrent renal cell carcinoma +. Journal for immunotherapy of cancer 2022 (PMID 35121646)
Tissue: Kidney
Condition: Recurrent renal cell carcinoma

Marker genes (2):
- KRT19 (keratin 19): experiment (PMID 35121646)
- WFDC2 (WAP four-disulfide core domain 2): experiment (PMID 35121646)
